obesity (part 2 of 2)
Rattus norvegicus, Rat Genome Database disease ontology annotations

An overnutrition that is characterized by excess body fat, traditionally defined as an elevated ratio of weight to height (specifically 30 kilograms per meter squared), has material basis in a multifactorial etiology related to excess nutrition intake, decreased caloric utilization, and genetic susceptibility, and possibly medications and certain disorders of metabolism, endocrine function, and mental illness.

Identifier: DOID:9970
Synonyms: obesity disorder
Parent terms: is a overnutrition; is a Overweight
Child terms with annotated genes: Borjeson-Forssman-Lehmann syndrome (1); early-onset obesity, adrenal insufficiency, and red hair (1); MEHMO syndrome (1); Wilson-Turner syndrome (2); Clark-Baraitser syndrome (2); Cohen syndrome (2); proprotein convertase 1/3 deficiency (1); morbid obesity (35); Prader-Willi syndrome (9); DEVELOPMENTAL DELAY, INTELLECTUAL DISABILITY, OBESITY, AND DYSMORPHIC FEATURES (2); Pediatric Obesity (12); CHOPS Syndrome (1); MORM Syndrome (1); Abdominal Obesity (26); SPASTIC PARAPLEGIA, INTELLECTUAL DISABILITY, NYSTAGMUS, AND OBESITY (3); Obesity, Hyperphagia, and Developmental Delay (1); Retinal Dystrophy and Obesity (1)
Evidence codes: IAGP association of genotype and phenotype; IDA direct assay; IEP expression pattern; IMP mutant phenotype; ISO sequence orthology; ISS sequence or structural similarity

Genes annotated directly, continued:
- Lep<em1Sage>: IMP PMID:22948215
- Lep<m1Kyo>: IMP PMID:23800849
- Lepr: IAGP PMID:10901178; IAGP PMID:11500530; IAGP PMID:20159938; 14 more | disease progression, IMP PMID:27465994 | susceptibility, ISO PMID:18204169 | treatment, IAGP PMID:33568522; ISO PMID:16284652
- Lepr<em2>: IMP PMID:27225180
- Lepr<em2Mcwi>: IMP PMID:27465994 | disease progression, IMP PMID:27465994
- Lepr<em3>: IMP PMID:27225180
- Lepr<fa>: IAGP PMID:11500530; IAGP PMID:20159938; IAGP PMID:9843879
- Lipc: IAGP PMID:11544558; ISO PMID:12843191
- Lipe: IEP PMID:17712951
- Lipg: ISO PMID:16772345
- Lpl: IEP PMID:17712951; ISO from CTD PMID:18344982; ISO PMID:18952837 | treatment, IDA PMID:27160499; IEP PMID:28514832
- Lrrc7: ISO from ClinVar PMID:25741868
- Lrsam1: ISO from ClinVar PMID:25741868
- Magel2: ISO from ClinVar PMID:25741868
- Man1b1: ISO from ClinVar PMID:24566669
- Map1b: ISO from ClinVar PMID:25741868
- Map2k1: ISO from ClinVar PMID:25741868
- Mapk1: ISO PMID:20074784
- Mapk3: ISO PMID:20074784
- Mapt: IDA PMID:25257559
- Mbl1 (mannose binding lectin 1): ISO PMID:16955210
- Mbl2: ISO PMID:16955210
- Mc3r: ISO PMID:11889220; ISO from GAD PMID:15118671; ISO from ClinVar PMID:19091795; 1 more | susceptibility, ISO PMID:16123355
- Mc4r: IEP PMID:21779089; IEP PMID:35945320; IMP PMID:21527895; 7 more
- Mc4r<m1Hubr>: IMP PMID:21527895; IMP PMID:24400148
- Mchr1: IEP PMID:15363890
- Me1: ISO from CTD PMID:19270708
- Mecp2: ISO from ClinVar PMID:10508514
- Med13: ISO from ClinVar PMID:25741868
- Mfn2: IEP PMID:25336449; ISO PMID:12598526; ISO from ClinVar PMID:28492532
- Mgrn1: ISO PMID:16638826
- Mif: ISO PMID:15472203; ISO PMID:16247506
- Mir107: ISO PMID:21120623
- Mir125a (microRNA 125a): ISO PMID:31988048
- Mir130a: ISO from CTD PMID:28242765
- Mir130b (microRNA 130b): ISO from CTD PMID:28242765
- Mir155: ISO PMID:27856635; ISO PMID:28970282; ISO PMID:29479888
- Mir184 (microRNA 184): ISO from CTD PMID:23954404
- Mir21: ISO from CTD PMID:23954404
- Mir223: ISO PMID:31118273
- Mir23a: ISO PMID:31321740
- Mir23b: ISO PMID:31321740
- Mir34a (microRNA 34a): ISO from CTD PMID:23834033
- Mkks: ISO PMID:10973251; ISS from MouseDO
- Mlxipl: ISO PMID:21840420
- Mmp19: ISO PMID:12529376; ISO PMID:15169894
- Mmp9: ISO PMID:17512313; ISO from CTD PMID:21156398
- Mmut: ISO from CTD PMID:20882379
- Mogs: ISO from ClinVar PMID:25741868
- Mpo: ISO from ClinVar PMID:15108282
- Mrc1: ISO from CTD PMID:29035695
- Mrpl3: ISO from ClinVar PMID:28492532
- Mrtfa: ISO from ClinVar PMID:28492532
- Mrtfb: ISO from ClinVar PMID:37013900
- Msh2: ISO from ClinVar PMID:25741868
- mt-Co1: ISO from ClinVar PMID:15647368
- mt-Nd1 (NADH dehydrogenase 1, mitochondrial): ISO PMID:16060290
- Mt3: ISO PMID:21726645
- Mtch2: ISO from CTD PMID:19079261
- Mto1: ISO from ClinVar PMID:22608499
- Mtor (mechanistic target of rapamycin kinase): IEP PMID:25807795
- Mttp: ISO PMID:15635487 | susceptibility, ISO PMID:15635487
- Mvk: ISO from ClinVar PMID:10369261
- Myc: IEP PMID:22421529
- Myh10: ISO from ClinVar PMID:25741868
- Myo1e: ISO from ClinVar PMID:28492532
- Myo7a: ISO from ClinVar PMID:16470552
- Myod1 (myogenic differentiation 1): IEP PMID:18508911; IEP PMID:22349736
- Myog: IEP PMID:18508911
- Myt1l: ISO from ClinVar PMID:25741868
- Naa15: ISO from ClinVar PMID:25741868
- Nalcn: ISO from ClinVar PMID:25741868
- Nampt: ISO PMID:17618961; ISO from CTD PMID:23834033
- Nars2: ISO from ClinVar PMID:25807530
- Nav3: ISO from ClinVar PMID:25741868
- Ncf2: IEP PMID:17515452
- Ncoa3: ISO PMID:14557830
- Ndufb6: IEP PMID:20559011
- Negr1: ISO from CTD PMID:19079261
- Neil1: ISO from CTD PMID:16446448; ISS from MouseDO
- Neurod1: ISO PMID:15979049
- Nexmif: ISO from ClinVar PMID:25741868
- Nf1: ISO from ClinVar PMID:10678181
- Nfe2l2: ISO PMID:32102936
- Nhlh2: ISO from CTD PMID:20808804
- Nlrp12: ISO from ClinVar PMID:28492532
- Nlrp3: ISO from ClinVar PMID:11687797
- Nmb: IEP PMID:1709601; ISO PMID:11194934 | susceptibility, ISO PMID:15585758
- Nmu: IDA PMID:17706946; ISO PMID:15448684 | susceptibility, ISO PMID:16984985
- Nnt: IEP PMID:25761734
- Nod2 (nucleotide-binding oligomerization domain containing 2): ISO from ClinVar PMID:11385576
- Nos1: IEP PMID:16316351
- Nos2: ISO PMID:18098375; ISO PMID:21896669
- Nos3: IEP PMID:17623751 | treatment, IEP PMID:29180887
- Notch1 (notch receptor 1): ISO from ClinVar PMID:15472075
- Nox4: treatment, IEP PMID:30298849
- Npc1: ISO from CTD PMID:19151714
- Nppa: ISO PMID:23566312
- Nppb: IEP PMID:24009719; ISO PMID:21959345 | treatment, IEP PMID:33310031
- Npy: IEP PMID:17447163
- Npy1r: IEP PMID:17447163; ISO from CTD PMID:20975297; ISS from MouseDO | susceptibility, ISO PMID:9861026
- Npy2r: IEP PMID:17447163; ISO PMID:17019604
- Npy5r: IEP PMID:17447163; ISO from CTD PMID:10849579; ISO from GAD PMID:15118671; 1 more | susceptibility, ISO PMID:10849579
- Nqo1: ISO from CTD PMID:17405841
- Nr0b2: ISO from CTD; ISO from OMIM; ISO PMID:11136233
- Nr1h2: ISO PMID:17108812; ISO PMID:20939869 | disease progression, IEP PMID:25612518
- Nr1h3: ISO PMID:17108812 | disease progression, IEP PMID:25612518
- Nr1h4: disease progression, IEP PMID:25612518
- Nr1i2: ISO from CTD PMID:20869355
- Nr1i3 (nuclear receptor subfamily 1, group I, member 3): ISO from CTD PMID:20869355
- Nr3c1: IDA PMID:20723946; ISO from GAD PMID:15118671; ISO PMID:18246526
- Nr3c2: treatment, IEP PMID:30298849
- Nr5a1 (nuclear receptor subfamily 5, group A, member 1): ISO from ClinVar PMID:25741868
- Nrf1 (nuclear respiratory factor 1): treatment, IEP PMID:33310031
- Nrxn1: ISO from ClinVar PMID:25741868
- Nsd1: ISO from ClinVar PMID:15942875
- Nthl1 (nth-like DNA glycosylase 1): ISO from ClinVar PMID:25741868
- Ntrk1 (neurotrophic receptor tyrosine kinase 1): ISO from ClinVar PMID:25741868
- Ntrk2: ISO from CTD PMID:15494731; ISO from ClinVar PMID:25741868
- Nucb2: IEP PMID:22641054
- Nudc: ISO from ClinVar PMID:11136233
- Nusap1: ISO from ClinVar PMID:25741868
- Oca2: ISO from ClinVar PMID:12713581
- Ogg1: ISO from CTD PMID:29709520
- Oprm1: IEP PMID:31258545; ISO PMID:31258545 | treatment, IMP PMID:16876155
- Otc: IEP PMID:1330956
- Otx2: ISO from ClinVar PMID:25741868
- Oxct1: IEP PMID:19219059
- Pacs1: ISO from CTD PMID:23563609; ISO from ClinVar PMID:28492532
- Pah: ISO from ClinVar PMID:10479481
- Parp1: ISO from CTD PMID:20561897
- Pcdh19: ISO from ClinVar PMID:21053371
- Pck1: ISO from CTD PMID:20882379
- Pclo: ISO from ClinVar PMID:25741868
- Pcsk1: ISO PMID:15189116; ISO from CTD PMID:18604207; ISO PMID:9207799; 1 more
- Pcsk1n: IAGP PMID:15012590; ISO PMID:11680901
- Pde3a (phosphodiesterase 3A): IEP PMID:9648839
- Pde9a: treatment, ISO PMID:34618683
- Pdgfra: ISO from ClinVar PMID:25741868
- Pdp1: ISO PMID:15897476
- Pdx1: ISO PMID:15979049; ISO from ClinVar PMID:25741868
- Pex11a: ISO from CTD PMID:30585412
- Pfkfb3: ISO from CTD PMID:20882379
- Pgf: ISO PMID:16020476; ISO PMID:16769024; ISO PMID:26861455
- Pgr: ISO PMID:14557830
- Phip: ISO from ClinVar PMID:16199547
- Pik3cd: ISO from ClinVar PMID:28492532
- Pik3cg: ISO PMID:21949398
- Pik3r1: IEP PMID:16123202; ISO PMID:9399964
- Pik3r2: ISO from ClinVar PMID:28492532
- Pklr: ISO PMID:12958186
- Pla2g6: ISO from ClinVar PMID:18414213
- Plat: ISO PMID:12818410
- Plaur: ISO PMID:21372607
- Plcg2: ISO from ClinVar PMID:25741868
- Plec: ISO from ClinVar PMID:25741868
- Plekhg5: ISO from ClinVar PMID:28492532
- Plin1: ISO from CTD PMID:15001633 | susceptibility, ISO PMID:11371650; ISO PMID:15985482
- Pmch: IEP PMID:15363890; ISO from CTD PMID:12355323; ISO PMID:12453827
- Pnlip: susceptibility, IAGP PMID:15883013
- Pnpla3: IEP PMID:11431482; ISO from ClinVar
- Poc1a: ISO from ClinVar PMID:25741868
- Pold1: ISO from ClinVar PMID:28492532
- Pole: ISO from ClinVar PMID:24033266
- Polg: ISO from ClinVar PMID:11555352
- Pomc: IAGP PMID:35343586; IDA PMID:23958347; IEP PMID:23640886; 7 more
- Pon2: IEP PMID:21365757
- Ppara (peroxisome proliferator activated receptor alpha): ISO from CTD PMID:11089532 | treatment, IEP PMID:33310031
- Ppard (peroxisome proliferator-activated receptor delta): ISO from CTD PMID:16168052
- Pparg: IEP PMID:18457007; ISO from OMIM; ISO from ClinVar PMID:10381354; 5 more | susceptibility, ISO PMID:18683148 | treatment, IEP PMID:30298849
- Ppargc1a (PPARG coactivator 1 alpha): IEP PMID:22401878 | treatment, IDA PMID:23256146; IEP PMID:33310031; ISO PMID:23180161
- Ppargc1b: ISO from CTD PMID:30738174 | resistance, ISO PMID:15863669
- Ppia (peptidylprolyl isomerase A): ISO PMID:32496587
- Ppm1d: ISO from ClinVar PMID:25741868
- Ppm1l: ISO from CTD PMID:18344982
- Prdm16: ISO from ClinVar PMID:24033266
- Prg2: ISO PMID:28125591
- Prkar1a: ISO from CTD PMID:29367455
- Prkar2b: ISO from CTD PMID:20975297
- Prkcb: IEP PMID:17180352
- Prkcd: IEP PMID:11478406
- Prkch: ISO from CTD PMID:23563609
- Prkg1 (protein kinase cGMP-dependent 1): IEP PMID:23454089
- Prl: ISO PMID:8388614
- Prlh: IDA PMID:15854142; ISS from MouseDO
- Prlhr: IAGP PMID:15854142
- Prmt7: ISO from ClinVar PMID:25741868
- Prokr2: ISO from ClinVar PMID:20022991
- Prss12: ISO from ClinVar PMID:25741868
- Prtg (protogenin): ISO from ClinVar PMID:25741868
- Psmb9: ISO from ClinVar PMID:25741868
- Psmd11: ISO from ClinVar PMID:25741868
- Psmd12: ISO from ClinVar PMID:25741868
- Psmg2: ISO from ClinVar PMID:28492532
- Ptgs2: ISO from CTD PMID:21156398; ISO PMID:21978752
- Ptpn1: ISO from CTD PMID:10744717
- Ptprf: IEP PMID:7666792; ISO PMID:7769120; ISO PMID:9218523
- Puf60: ISO from ClinVar PMID:25741868
- Pycr1: ISO from ClinVar PMID:25741868
- Pyy: ISO from ClinVar PMID:10898754; ISO from CTD PMID:16368708
- Rab21: ISO from CTD PMID:29273807
- Rai1: ISO from CTD PMID:15459175; ISO from ClinVar PMID:28492532
- Rapgef3: ISO from CTD PMID:29273807
- Rarres2: IEP PMID:30873215; IEP PMID:31284705
- Rb1 (RB transcriptional corepressor 1): ISO PMID:23315497
- Rbp4: IEP PMID:18401839 | ameliorates, ISO PMID:21585349 | disease progression, ISO PMID:17292720
- Rela: ISO PMID:18356846
- Reln: ISO from ClinVar PMID:25741868
- Ren: ISO PMID:22648117
- Rere: ISO from ClinVar PMID:25741868
- Retn: ISO PMID:11201732; ISO PMID:17598818; ISO PMID:22816026
- Rhag: ISO from ClinVar PMID:10467273
- Rhoa: IEP PMID:16267124
- Rlim: ISO from ClinVar PMID:25741868
- Rnf43: ISO from ClinVar PMID:25741868
- Robo1: ISO from ClinVar PMID:25741868
- Rps6kb1: IEP PMID:15604215
- Rspo1: IEP PMID:30649980
- Rusc2: ISO from ClinVar PMID:25741868
- Rxra: susceptibility, ISO PMID:15936932
- Ryr1: ISO from ClinVar PMID:25741868
- Ryr2: ISO from ClinVar PMID:12459180
- Samd9: ISO from ClinVar PMID:28492532
- Samd9l: ISO from ClinVar PMID:28492532
- Sat1: ISO from CTD PMID:20882379
- Scaper: ISO from ClinVar PMID:25741868
- Scd (stearoyl-CoA desaturase): ISO from CTD PMID:20882379
- Scn10a (sodium voltage-gated channel alpha subunit 10): ISO from ClinVar PMID:28492532
- Scn2a: ISO from ClinVar PMID:25741868
- Scn5a: ISO from ClinVar PMID:20129283
- Scn8a: ISO from ClinVar PMID:23708187
- Scnn1a (sodium channel epithelial 1 subunit alpha): IEP PMID:18305093
- Scnn1g: IEP PMID:18305093
- Sdc1: IEP PMID:11522680; ISO PMID:15189116
- Sdc3: ISO from CTD; ISO from ClinVar; ISO from OMIM
- Sdha: ISO from ClinVar PMID:20484225
- Selp: ISO PMID:19228864
- Serpina1: ISO from ClinVar PMID:10194472
- Serpina12: treatment, IDA PMID:16030142
- Serpine1: ISO from CTD PMID:23819014
- Serpinf1: IEP PMID:24424059; ISO PMID:17491674
- Setd5: ISO from ClinVar PMID:28492532
- Sftpa1 (surfactant protein A1): IEP PMID:15136884
- Sftpb: IEP PMID:15136884
- Sh2b1: ISO from CTD PMID:19079261; ISO from ClinVar PMID:23160192
- Sh3bp2: ISO from ClinVar PMID:28492532
- Shank3: ISO from ClinVar PMID:25188300
- Sim1 (SIM bHLH transcription factor 1): ISO PMID:10587584; ISO from ClinVar PMID:16924270; ISS from MouseDO
- Sin3a: ISO from ClinVar PMID:28492532
- Sirt1: IEP PMID:24135502; ISO from CTD PMID:24184811
- Sirt3: IEP PMID:21901160; ISO from CTD PMID:23956348
- Sirt6: IEP PMID:24135502
- Slc10a1 (solute carrier family 10 member 1): disease progression, IEP PMID:25612518
- Slc16a7: ISO from CTD PMID:20882379
- Slc22a1: ISO from CTD PMID:20956498
- Slc22a2: ISO from CTD PMID:27401566
- Slc22a3: ISO from CTD PMID:27401566
- Slc25a13: ISO from ClinVar PMID:11153906
- Slc27a1 (solute carrier family 27 member 1): IEP PMID:15281014 | susceptibility, ISO PMID:16611988
- Slc27a4 (solute carrier family 27 member 4): ISO PMID:15168018
- Slc2a1: treatment, ISO PMID:24842895
- Slc39a13: ISO from ClinVar PMID:28492532
- Slc6a1: ISO PMID:11191352; ISO from ClinVar PMID:28492532
- Slc6a14: susceptibility, ISO PMID:15331564
- Slc6a3: susceptibility, ISO PMID:12490667
- Slc6a6: ISO from ClinVar PMID:25741868
- Slc6a8: ISO from ClinVar PMID:25741868
- Slc9a3 (solute carrier family 9 member A3): IEP PMID:16757903
- Snapc4: ISO from ClinVar PMID:36965478
- Socs1: IEP PMID:11027633
- Socs3: IEP PMID:11027633; ISO PMID:15331532; ISO PMID:16920065; 1 more
- Sod1: ISO from CTD PMID:24042701
- Sod2: ISO from CTD PMID:16317704
- Sorbs1: ISO PMID:11532984
- Sox5: ISO from ClinVar PMID:25741868
- Sparc: ISO PMID:11294850
- Spen (spen family transcriptional repressor): ISO from ClinVar PMID:25741868
- Spg11 (SPG11 vesicle trafficking associated, spatacsin): ISO from ClinVar PMID:19194956
- Sqle: ISO PMID:15556298
- Srd5a1: IEP PMID:20098742
- Srebf1: IEP PMID:15096598; ISO from CTD PMID:10900012; ISO from ClinVar PMID:25741868
- Srebf2: IEP PMID:9786926
- Stat1: ISO from ClinVar PMID:28492532
- Stat3: IDA PMID:23397595; ISO PMID:23900445
- Stat4: treatment, IDA PMID:20978234
- Stk11: IEP PMID:16352671; ISO from ClinVar PMID:25741868
- Sts: ISO from CTD PMID:24497646
- Stxbp1 (syntaxin binding protein 1): ISO from ClinVar PMID:20887364
- Sucla2: ISO from CTD PMID:20882379
- Suclg2: ISO from CTD PMID:20882379
- Supt16h: ISO from ClinVar PMID:25741868
- Szt2: ISO from ClinVar PMID:25741868
- Tango2: ISO from ClinVar PMID:25741868
- Taok1 (TAO kinase 1): ISO from ClinVar PMID:25741868
- Tbc1d1: ISO from CTD PMID:16893906
- Tbxa2r: ISO PMID:12409963
- Tcf20 (transcription factor 20): ISO from ClinVar PMID:25741868
- Tcf4: ISO from ClinVar PMID:25741868
- Tf: IEP PMID:16267817; ISO from CTD PMID:20882379
- Tfam: ISO PMID:21862610 | treatment, IEP PMID:33310031
- Tfrc: ISO from CTD PMID:17062801
- Tgfb1: IEP PMID:16477387; ISO PMID:15944724 | severity, ISO PMID:16253647
- Th (tyrosine hydroxylase): resistance, ISO PMID:16251897
- Thbd: severity, ISO PMID:16651309
- Thbs1: ISO PMID:24086512
- Timp1: ISO PMID:17512313
- Tlk2: ISO from ClinVar PMID:25741868
- Tlr2: ISO PMID:18787058
- Tlr4: IMP PMID:19144836; ISO PMID:19144836 | susceptibility, ISO PMID:17053832
- Tmem18: IEP PMID:21779089; ISO from CTD PMID:19079261 | susceptibility, ISO PMID:20380707; ISO PMID:21952719; ISO PMID:28957450
- Tmem67: ISO from ClinVar PMID:18414213
- Tnf: ISO from CTD PMID:11328671; ISO PMID:28843383 | treatment, ISO PMID:24146106
- Tnfrsf1a: ISO PMID:12935365
- Tnfrsf1b: ISO from CTD PMID:11782876
- Togaram1 (TOG array regulator of axonemal microtubules 1): ISO from ClinVar PMID:32453716
- Trerf1: ISO from ClinVar PMID:25741868
- Trio: ISO from ClinVar PMID:25741868
- Trpv1: ISO from CTD PMID:17347480
- Tsc1 (TSC complex subunit 1): IDA PMID:25807795
- Tsc2: ISO from ClinVar PMID:18792920
- Tub: ISS from MouseDO | susceptibility, ISO PMID:8612280
- Tubb3: ISO from ClinVar PMID:25741868
- Tubb5 (tubulin, beta 5 class I): ISO from ClinVar PMID:25741868
- Ube2a: ISO from ClinVar PMID:25741868
- Ucn: treatment, ISO PMID:17932219
- Ucp1: ISO from CTD PMID:15592485
- Ucp2: ISO from CTD PMID:11381268; ISO PMID:17870627 | susceptibility, ISO PMID:11381268
- Ucp3: ISO from CTD; ISO from OMIM; ISO from ClinVar PMID:10431807; 5 more | susceptibility, ISO PMID:18249216
- Ung: ISO from ClinVar PMID:17029639
- Uqcrc2: ISO from CTD PMID:20882379
- Ush1c: ISO from ClinVar PMID:10973247
- Vcam1: ISO PMID:19260948
- Vdr: ISO from GAD PMID:15118671
- Vgf: ISO from CTD PMID:12177191
- Vhl (von Hippel-Lindau tumor suppressor): ISO PMID:31321740
- Vldlr: ISO from CTD PMID:20975297 | susceptibility, ISO PMID:11557677
- Vwf: ISO PMID:16631442; ISO PMID:16739871 | treatment, IEP PMID:28857634
- Wdr19 (WD repeat domain 19): ISO from ClinVar PMID:23683095
- Wdr45: ISO from ClinVar PMID:23176820
- Wfdc17: ISO from ClinVar PMID:25741868
- Whrn (whirlin): ISO from ClinVar PMID:21569298
- Wnt10b (Wnt family member 10B): ISO PMID:16477437; ISO PMID:17578883
- Wnt3a: ISO from CTD PMID:28242765
- Xdh: treatment, IEP PMID:7616299
- Xiap: ISO from ClinVar PMID:19398375
- Ywhae: ISO from ClinVar PMID:25741868
- Zbtb20: ISO from ClinVar PMID:25741868
- Zbtb7b: ISO from CTD PMID:29273807
- Zc3h10 (zinc finger CCCH type containing 10): ISO from CTD PMID:31775033
- Zeb2: ISO from ClinVar PMID:25741868
- Zfhx3 (zinc finger homeobox 3): ISO from ClinVar PMID:25741868; ISO from CTD PMID:29273807
- Zfp169: ISO from CTD PMID:29273807
- Zfr2 (zinc finger RNA binding protein 2): ISO from CTD PMID:29273807
- Zmynd11: ISO from ClinVar PMID:25741868

Genes annotated directly: ISO from ClinVar (38):
Ankrd11, Arid1a, Atp10b, Bbip1, Brpf1, Brwd3, Ccdc22, Cdkal1, Champ1, Cic, Ctcf, Dixdc1, Fbxo11, Gria4, Gys2, Il1rapl1, Kidins220, Las1l, Lins1, Ltbp4, Matr3, mt-Atp6, Nprl3, Phf6, Pogz,
Pomt2, Pten, Scaf1, Setd2, Slc6a2, Sos1, Thoc2, Trip12, Trpm3, Ulk4, Wdr81, Zfp469, Zfp711

Genes annotated directly: ISS from MouseDO (9):
Angptl6, Gpr12, Gucy2c, Ncoa1, Plscr3, Prkci, Prox1, Snap25, Tyk2

Shown not to apply (25):
- Ace : no association, ISO PMID:17164796
- Adrb2 : no association, ISO PMID:17221209
- Adrb3 : no association, ISO PMID:11882399
- Bbs1 : no association, ISO PMID:14993910
- Cartpt : no association, ISO PMID:10574510; ISO PMID:10805512
- Cnr1 : no association, ISO PMID:17292652
- Cntf : no association, ISO PMID:14747836
- Cpe : no association, ISO PMID:9662053
- Dgat1 : no association, ISO PMID:14569040
- Dio2 (iodothyronine deiodinase 2): no association, ISO PMID:17077128
- Esrra (estrogen related receptor, alpha): no association, ISO PMID:16755280
- Fabp2 : no association, ISO PMID:17211557
- Gal : no association, ISO PMID:15930442
- Galr1 (galanin receptor 1): no association, ISO PMID:15930442
- Gckr (glucokinase regulator): no association, ISO PMID:12739015
- Htr2a : no association, ISO PMID:16491645
- Ins2 : no association, ISO PMID:40132274
- Lep : no association, ISO PMID:15910756
- Lepr : no association, ISO PMID:9545018
- Mkks : no association, ISO PMID:15483080
- Nr3c1 : no association, ISO PMID:16725041
- Slc6a3 : no association, ISO PMID:16674552
- Tub : no association, ISO PMID:8772727
- Ucp1 : no association, ISO PMID:8968850
- Ucp3 : no association, ISO PMID:9700198

Further genes annotated to more specific terms (33):
Acsm3, Acss2, Atp2a2, Bax, Cck, Cela2a, Cep19, Ctnnbl1, Cyfip1, Cyp7a1, D2hgdh, Dyrk1b, Eif2s3, Fam120a, Fas, Gfap, Hdac8, Herc2, Hmgcr, Irak1bp1, Lpin1, Lrba, Mkrn3, Ndn, Ndufa13,
Olfm4, Scarb1, Slc2a9, Snrpn, Spag1, Taf1, Tp53inp1, Vps13b
